Gene set: MP_ABNORMAL_CIRCULATING_TRIIODOTHYRONINE_LEVEL
Species: Mus musculus
Database: MSigDB 2026.2.Mm, Mammalian Phenotype Ontology
Description: anomaly in the amount of a thyroid hormone present in the blood that regulates growth and development, controls some metabolic processes and body temperature, and negatively regulates secretion of thyrotropin by the pituitary gland
Exact source: MP:0005476

Members (28):
Crym, Ucp1, Thrb, Edn2, Ghr, Thra, Arrdc3, Slc26a7, Dio1, Med1, Pax8, Igsf1, Ttr, Slc5a5, Gt(ROSA)26Sor, Gpd2, Ncoa1, Trhr, Slc16a2, Vipr2, Agrp, Itprid2, Tg, Dio3, Frk,
Tshr, Cpe, Ncor1
